Gene set: Motor Cortex-cluster-LAMP5+ PVRL2+ Layer 1 GABAergic Neuron
Species: Homo sapiens
Database: Enrichr library Azimuth 2023
Set type: marker genes of a cell type
Resource: https://azimuth.hubmapconsortium.org/

Genes (9):
CLSTN2, KIT, LAMP5, MYH11, NECTIN2, PCDH9, RELN, TMEM132D, UNC13C
